Organism: Homo sapiens
Source: DisGeNET, curated associations
Class: Disease or Syndrome

Associated genes (9):
- CALCA (calcitonin related polypeptide alpha): score 0.30; CTD; 2 papers
- ESR1 (estrogen receptor 1): score 0.30; CTD; 1 papers
- HTR2A (5-hydroxytryptamine receptor 2A): score 0.30; CTD; 1 papers
- LRP1 (LDL receptor related protein 1): score 0.30; CTD; 1 papers
- TGFBR2 (transforming growth factor beta receptor 2): score 0.30; CTD; 1 papers
- FHL5 (four and a half LIM domains 5): score 0.30; CTD; 1 papers
- PRDM16 (PR/SET domain 16): score 0.30; CTD; 1 papers
- TRPM8 (transient receptor potential cation channel subfamily M member 8): score 0.30; CTD; 1 papers
- SUGCT (succinyl-CoA:glutarate-CoA transferase): score 0.30; CTD; 1 papers

Disease: Cervical Migraine Syndrome
UMLS: C0007852
